Gene list: muscle cell cellular homeostasis
Species: Homo sapiens
Database: Harmonizome dataset GO Biological Process Annotations
Description: The cellular homeostatic process that preserves a muscle cell in a stable functional or structural state. (Gene Ontology, GO_0046716)
Link: http://amigo.geneontology.org/amigo/term/GO:0046716
Set type: biological process
Association: gene-biological process associations from curated gene annotations
Measurement: association by literature curation

Genes (19):
ALDOA, APC, CAPN3, CAV3, CFL2, CHRNA1, DMD, GAA, HIF1A, IL6, LARGE1, LARGE2, MSTN, MTM1, PFKM, PLG, SGCZ, SOD1, SRF
